Organism: Homo sapiens
Source: Enrichr library lncHUB lncRNA Co-Expression
Set type: genes whose expression correlates most with the named gene across public RNA-seq samples
Resource: https://amp.pharm.mssm.edu/lnchub/

Genes (100):
- PRPF40A (pre-mRNA processing factor 40A)
- AGO2 (argonaute RISC catalytic component 2)
- BRCA2 (BRCA2 DNA repair associated)
- KNTC1 (kinetochore associated 1)
- ANKRD61 (ankyrin repeat domain 61)
- TAS2R13 (taste 2 receptor member 13)
- TAS2R19 (taste 2 receptor member 19)
- SPDYE1 (speedy/RINGO cell cycle regulator family member E1)
- XPO1 (exportin 1)
- RBL1 (RB transcriptional corepressor like 1)
- RIF1 (replication timing regulatory factor 1)
- TAS2R20 (taste 2 receptor member 20)
- GCNT7 (glucosaminyl (N-acetyl) transferase family member 7)
- C11orf65 (chromosome 11 open reading frame 65)
- EBLN2 (endogenous Bornavirus like nucleoprotein 2)
- KIF14 (kinesin family member 14)
- HELB (DNA helicase B)
- AGO3 (argonaute RISC catalytic component 3)
- ZNF121 (zinc finger protein 121)
- MYSM1 (Myb like, SWIRM and MPN domains 1)
- POU5F2 (POU domain class 5, transcription factor 2)
- MTF2 (metal response element binding transcription factor 2)
- ZNF724 (zinc finger protein 724)
- MIS18BP1 (MIS18 binding protein 1)
- TAF1D (TATA-box binding protein associated factor, RNA polymerase I subunit D)
- ZNF207 (zinc finger protein 207)
- CENPI (centromere protein I)
- SPDYE2B (speedy/RINGO cell cycle regulator family member E2B)
- ZNF326 (zinc finger protein 326)
- SPDYE5 (speedy/RINGO cell cycle regulator family member E5)
- ATAD5 (ATPase family AAA domain containing 5)
- SUMO4 (small ubiquitin like modifier 4)
- ZNF850 (zinc finger protein 850)
- LCOR (ligand dependent nuclear receptor corepressor)
- TRA2B (transformer 2 beta homolog)
- GDAP2 (ganglioside induced differentiation associated protein 2)
- PUS7L (pseudouridine synthase 7 like)
- RBM15 (RNA binding motif protein 15)
- WDPCP (WD repeat containing planar cell polarity effector)
- SASS6 (SAS-6 centriolar assembly protein)
- RC3H1 (ring finger and CCCH-type domains 1)
- GEN1 (GEN1 structure-specific endonuclease)
- TAS2R30 (taste 2 receptor member 30)
- NAA25 (N-alpha-acetyltransferase 25, NatB auxiliary subunit)
- FANCM (FA complementation group M)
- DNA2 (DNA replication helicase/nuclease 2)
- TAS2R31 (taste 2 receptor member 31)
- ALG10 (ALG10 alpha-1,2-glucosyltransferase)
- TMPPE (transmembrane protein with metallophosphoesterase domain)
- MEMO1 (mediator of cell motility 1)
- OCLM
- CLSPN (claspin)
- ANKRD36 (ankyrin repeat domain 36)
- ZMYM1 (zinc finger MYM-type containing 1)
- HELLS (helicase, lymphoid specific)
- POLQ (DNA polymerase theta)
- CEP152 (centrosomal protein 152)
- FANCB (FA complementation group B)
- TCERG1 (transcription elongation regulator 1)
- ALMS1 (ALMS1 centrosome and basal body associated protein)
- MMS22L (MMS22 like, DNA repair protein)
- AFG2A (AAA ATPase AFG2A)
- WDR43 (WD repeat domain 43)
- BRWD3 (bromodomain and WD repeat domain containing 3)
- ZNF460 (zinc finger protein 460)
- N4BP2 (NEDD4 binding protein 2)
- MCM8 (minichromosome maintenance 8 homologous recombination repair factor)
- SMG1 (SMG1 nonsense mediated mRNA decay associated PI3K related kinase)
- XRCC2 (X-ray repair cross complementing 2)
- POU2F1 (POU class 2 homeobox 1)
- ARL5B (ARF like GTPase 5B)
- ZNF451 (zinc finger protein 451)
- RAD51AP1 (RAD51 associated protein 1)
- ZNF280C (zinc finger protein 280C)
- TAS2R50 (taste 2 receptor member 50)
- SPDYE16 (speedy/RINGO cell cycle regulator family member E16)
- SHPRH (SNF2 histone linker PHD RING helicase)
- CEP295 (centrosomal protein 295)
- TYW5 (tRNA-yW synthesizing protein 5)
- CHORDC1 (cysteine and histidine rich domain containing 1)
- NEMP2 (nuclear envelope integral membrane protein 2)
- ANKRD36B (ankyrin repeat domain 36B)
- RBM28 (RNA binding motif protein 28)
- RBM12B (RNA binding motif protein 12B)
- CRLF3 (cytokine receptor like factor 3)
- UBN2 (ubinuclein 2)
- KIF20B (kinesin family member 20B)
- PHIP (PHIP subunit of CUL4-Ring ligase complex)
- ZGRF1 (zinc finger GRF-type containing 1)
- TAS2R46 (taste 2 receptor member 46)
- RASA2 (RAS p21 protein activator 2)
- ATAD2B (ATPase family AAA domain containing 2B)
- SUV39H2 (SUV39H2 histone lysine methyltransferase)
- RAD18 (RAD18 E3 ubiquitin protein ligase)
- INO80D (INO80 complex subunit D)
- SRSF10 (serine and arginine rich splicing factor 10)
- ZNF26 (zinc finger protein 26)
- GPR52 (G protein-coupled receptor 52)
- KIF18A (kinesin family member 18A)
- U2SURP (U2 snRNP associated SURP domain containing)

Gene list: ALMS1-IT1
